GO term: positive regulation of neutrophil chemotaxis
Species: Danio rerio
Database: Gene Ontology annotations
Description: Any process that increases the frequency, rate, or extent of neutrophil chemotaxis. Neutrophil chemotaxis is the directed movement of a neutrophil cell, the most numerous polymorphonuclear leukocyte found in the blood, in response to an external stimulus, usually an infection or wounding.
Identifier: GO:0090023
Parent terms: is a positive regulation of granulocyte chemotaxis; is a regulation of neutrophil chemotaxis; is a positive regulation of neutrophil migration
Regulates: positively regulates neutrophil chemotaxis
Aspect: biological process
Evidence codes: IMP mutant phenotype; ISS sequence or structural similarity

Genes annotated directly (2):
- il6r (interleukin 6 receptor): acts upstream of or within, IMP (part of wound healing) PMID:33196024
- ripor2 (RHO family interacting cell polarization regulator 2): involved in, ISS
